Gene list: mir431
Organism: Homo sapiens
Source: Harmonizome dataset GeneRIF Biological Term Annotations
Set type: biological term
Association: gene-biological term associations from literature-supported statements describing functions of genes
Measurement: association by literature curation
microRNA 431. microRNAs (miRNAs) are short (20-24 nt) non-coding RNAs that are involved in post-transcriptional regulation of gene expression in multicellular organisms by affecting both the stability and translation of mRNAs. miRNAs are transcribed by RNA polymerase II as part of capped and polyadenylated primary transcripts (pri-miRNAs) that can be either protein-coding or non-coding. The primary transcript is cleaved by the Drosha ribonuclease III enzyme to produce an approximately 70-nt stem-loop precursor miRNA (pre-miRNA), which is further cleaved by the cytoplasmic Dicer ribonuclease to generate the mature miRNA and antisense miRNA star (miRNA*) products. The mature miRNA is incorporated into a RNA-induced silencing complex (RISC), which recognizes target mRNAs through imperfect base pairing with the miRNA and most commonly results in translational inhibition or destabilization of the target mRNA. The RefSeq represents the predicted microRNA stem-loop. [provided by RefSeq, Sep 2009] (NCBI Entrez Gene Database, 574038)

Genes (4):
- MIR376B (microRNA 376b)
- MIR431 (microRNA 431)
- IFNB1 (interferon beta 1)
- MIR154 (microRNA 154)
